Disease: fallopian tube disease
Species: Homo sapiens
Database: Rat Genome Database disease ontology annotations
Description: A female reproductive system disease that is located in the fallopian tube.
Identifier: DOID:1962
Synonyms: fallopian tube diseases; tubal obstruction; tubal obstructions
Parent terms: is a female reproductive system disease; is a Adnexal Diseases
Child terms with annotated genes: salpingitis (1); Fallopian Tube Neoplasms (4)
Evidence codes: IAGP association of genotype and phenotype

Genes annotated directly (1):
- CCR5 (C-C motif chemokine receptor 5): IAGP PMID:16118671

Further genes annotated to more specific terms (5):
- MRE11 (MRE11 double strand break repair nuclease)
- RAD51C (RAD51 paralog C)
- CFTR (CF transmembrane conductance regulator)
- MSH6 (mutS homolog 6)
- CDKN1B (cyclin dependent kinase inhibitor 1B)
